Organism: Homo sapiens
Source: Enrichr library Rummagene signatures
Set type: gene sets mined from supplementary tables of open-access papers
Resource: https://rummagene.com/

Labelled down (418):
KCTD9, HEY2, NIPSNAP3B, KALRN, GALNT17, MFAP3L, KANK1, DTNA, CENPV, YAP1, LMOD1, NPTX2, ANGPTL1, FEM1B, KCNMB1, GGTA1, TCEAL3, ABCD3, SLC25A4, USP47, STK26, PRNP, PTPRG, ARL6, HACD1,
GSTT2, KIAA0232, FAM219B, SLC2A12, RAB9B, LARP1B, EPPK1, TXNDC16, MAP4, TPH1, PKD2, FREM1, BTC, FAM199X, PPM1A, RPRD1A, H2AZ2, ITGB5, XK, APBB2, LYNX1, RNF14, CAMSAP2, ITGA8, ARHGEF9,
ELN, BEX4, ALDH1L1, PLCL1, PIR, SPIN4, PLPBP, DMD, TTLL7, PPP1CB, NEGR1, GNAI1, SLC22A17, APCDD1, PPP1R2B, GPLD1, CLIC4, BRWD1, MYH11, UGGT2, RWDD1, ITGA11, PXYLP1, CRY1, GFPT1,
RAVER2, SMPX, GMPR, HEYL, BARD1, ENPP4, DLG1, TP53INP2, ST13, KANSL1L, RERG, TAX1BP1, ST13P5, CFL2, PPP1R2, TLN2, ANKRD46, ARMC8, SERAC1, IL17B, CRYAB, COL18A1, DYNLT3, ATAD1, ALDH3A2,
INPP5A, FAT3, COL4A5, TPM2, RASSF3, REEP1, SEC23A, NALCN, PLCE1, TMEM35A, ADCY5, PCDHB16, XPR1, TBX18, ADGRA3, RNF115, SOX6, MAP9, TCEAL7, CALM1, SSX2IP, HSPB8, SLMAP, LAMTOR3, PLN,
MTURN, DIXDC1, DSEL, STK32A, SYNM, RHOT1, TXNL1, PCYOX1, HINT3, MRAP2, TMEM38B, JAZF1, MOCS2, TAF9B, LTBP1, KCNAB1, TIMM23, PID1, PPP1R14A, PHACTR1, DOCK5, GSTT2B, DSTN, TLCD4, EIF1,
ZNRF3, NADK2, NAP1L5, POPDC1, ATP2A2, SAMD12, ALDH1B1, SVIP, METAP1, PMEPA1, PDE8B, EPB41L5, CSPG4, PGR, BAMBI, PDZRN3, MED21, CHMP4C, FABP3, HSPA4L, FYTTD1, DNAJC21, WEE1, AKTIP, TOB1,
BHMT2, NDE1, ASB2, PIP4P2, NAPG, RHBDF1, ANO1, TMEM178A, ZEB1, MTMR11, ARHGAP5, HEXIM1, TAFA5, TCEAL5, TMOD1, MTUS2, MPP7, LIMCH1, MXRA7, CNN1, ACADL, PIP5K1B, DMPK, NUDT4, SETMAR,
ENPP1, COL14A1, PPP1R21, ANP32E, CPNE3, TMEM47, MPPED2, MN1, PM20D2, TCEAL1, PDZD2, ACP6, LONRF2, IDS, THSD4, RHOB, IPO7, DNAJB4, ACTG2, RBM20, PDZRN4, LRCH2, SLAIN2, NDFIP1, CCNB1IP1,
ESD, PTPN21, MAN2A1, IDH3A, ADAM33, FHL5, DCAF8, SPOPL, AOC3, PLXNB1, RAB2A, SDK1, PPM1K, SLC9D1, FLNC, ITGA7, CPED1, GAREM1, SOCS4, CCND1, ITGA1, PFN2, RGS17, GRSF1, NIPSNAP3A,
RAB23, GULP1, ADCY9, ZNF711, CNTN4, ERBB2, LYNX1-SLURP2, SLK, RIMKLB, IPO5, SUGT1, TC2N, CNTN1, AFF3, CLDND1, FKBP7, SYNPO2, PGM5, PNN, IL11RA, PSIP1, SUSD5, NPR1, ANKH, PPP2R2B,
NDRG3, TOMM20, RAMP1, SLC16A9, NTN1, NDUFAF4, TMEM237, SLC16A1, CALHM5, SUB1, N4BP2L2, CSRP1, PAFAH1B1, PSMD12, FBLIM1, NPTXR, TACC2, ITGA9, BMPR1A, NEXN, LGALSL, C1QTNF7, SLC22A3, SGCB, GPD1L,
RYR2, HAPSTR1, MPC2, PDZD8, PPP1R1A, THRB, OCA2, AIMP1, VAPB, CAND2, PREPL, EFNA5, TAF5L, PDE4DIP, HSDL2, FIBIN, FILIP1, MSI2, WASF3, PLXDC2, SAR1B, TRABD2B, SHROOM3, RAP1A, MIB1,
TIMM23B, ZNF827, ZNF365, CAB39L, PPM1B, NFYB, SRSF3, TMEM43, TOM1L1, ADI1, PLA2G12A, PAK3, LGR6, SESTD1, EIF4E, NPNT, PPP1R2P1, PCDHB4, MYO18B, ADH5, JPH2, ODC1, SYNCRIP, KIF1B, CRTAP,
CTPS1, PTPN11, GRAMD2B, KLHL42, MYOCD, S1PR3, ROR1, RGS5, HADH, AGTR1, PERP, ST13P4, CAP2, CPE, KCMF1, OXCT1, CHML, PRUNE2, KIAA1671, TSPAN2, SYNE1, INAFM2, MAP2, PEG3, OGN,
FRK, SORT1, KIF1C, MAFK, RRAS2, CCDC146, ZBTB10, ATP1A2, HOGA1, B3GALNT2, DIDO1, DNAJB6, HLF, PRKAG2, TARDBP, PPP1R12B, NAP1L3, BAG2, PLD5, TRPC1, AEBP2, CDC73, TMEM106B, HSPB1, RNF180,
EPM2A, ACSS3, LTBP4, WSB1, DCUN1D4, SLC41A2, PYGB, MSRB3, SAP18, CDC37L1, SORBS1, SCOC, IRAG1, CAMK2N1, ANKRD6, MYLK, PDLIM7, PGAP4

Gene list: PMC9899888-DataSheet 1.csv--AS-Down
Study: PMC9899888
